Organism: Sus scrofa
Source: Gene Ontology annotations
Aspect: biological process
Evidence codes: IBA biological aspect of ancestor; IEA electronic annotation; ISS sequence or structural similarity

Genes annotated directly (4):
- ZC3HAV1 (zinc finger CCCH-type containing, antiviral 1): involved in, IBA
- ZCCHC3 (zinc finger CCHC-type containing 3): involved in, IBA; IEA
- CGAS (cyclic GMP-AMP synthase): involved in, IBA
- RIGI (RNA sensor RIG-I): involved in, IEA; ISS

Genes annotated directly: involved in, IEA (6):
- STING1 (stimulator of interferon response cGAMP interactor 1)
- OAS1 (2'-5'-oligoadenylate synthetase 1)
- MAVS (mitochondrial antiviral signaling protein)
- MUL1 (mitochondrial E3 ubiquitin protein ligase 1)
- DHX9 (DExH-box helicase 9)
- IFIH1 (interferon induced with helicase C domain 1)

GO term: cellular response to exogenous dsRNA
Any process that results in a change in state or activity of a cell (in terms of movement, secretion, enzyme production, gene expression, etc.) as a result of an exogenous double-stranded RNA stimulus.
Identifier: GO:0071360
Synonyms: cellular response to exogenous double-stranded RNA
Parent terms: is a response to exogenous dsRNA; is a cellular response to dsRNA
